# Human papillomavirus type 115 early protein E7 (gene: E7)

Organism: Homo sapiens
Source: Enrichr library Virus-Host PPI P-HIPSTer 2020
Set type: human proteins that interact, or are predicted to interact, with a virus or viral protein
Resource: http://phipster.org/

Genes (41):
- SMAD3 (SMAD family member 3)
- GRB2 (growth factor receptor bound protein 2)
- UBD (ubiquitin like modifier D)
- PFAS (phosphoribosylformylglycinamidine synthase)
- TP53 (tumor protein p53)
- VARS1 (valyl-tRNA synthetase 1)
- STAT1 (signal transducer and activator of transcription 1)
- VCAM1 (vascular cell adhesion molecule 1)
- CDK2 (cyclin dependent kinase 2)
- B2M (beta-2-microglobulin)
- RBL2 (RB transcriptional corepressor like 2)
- ESR1 (estrogen receptor 1)
- FN1 (fibronectin 1)
- RB1 (RB transcriptional corepressor 1)
- ITGA4 (integrin subunit alpha 4)
- MSN (moesin)
- EZR (ezrin)
- SRC (SRC proto-oncogene, non-receptor tyrosine kinase)
- ELAVL1 (ELAV like RNA binding protein 1)
- RAD23B (RAD23 nucleotide excision repair protein B)
- CUL3 (cullin 3)
- PDIA2 (protein disulfide isomerase family A member 2)
- UBC (ubiquitin C)
- RBL1 (RB transcriptional corepressor like 1)
- GSK3B (glycogen synthase kinase 3 beta)
- BRCA1 (BRCA1 DNA repair associated)
- TXN (thioredoxin)
- HNRNPK (heterogeneous nuclear ribonucleoprotein K)
- VHL (von Hippel-Lindau tumor suppressor)
- STAT3 (signal transducer and activator of transcription 3)
- IGF2BP1 (insulin like growth factor 2 mRNA binding protein 1)
- SQSTM1 (sequestosome 1)
- SUMO1 (small ubiquitin like modifier 1)
- CSNK2A1 (casein kinase 2 alpha 1)
- SUMO2 (small ubiquitin like modifier 2)
- PCBP1 (poly(rC) binding protein 1)
- EGFR (epidermal growth factor receptor)
- CD8A (CD8 subunit alpha)
- PCBP2 (poly(rC) binding protein 2)
- TRIM28 (tripartite motif containing 28)
- TARS1 (threonyl-tRNA synthetase 1)
